Phenotype: 3-Methylglutaconic aciduria
Species: Homo sapiens
Database: Human Phenotype Ontology gene annotations
Description: An increased amount of 3-methylglutaconic acid in the urine.
Identifier: HP:0003535
Synonyms: 3-Methylglutaconicaciduria
Parent terms: is a Abnormal urine carboxylic acid level

Genes with this phenotype in their diseases (29):
- AGK (acylglycerol kinase): Sengers syndrome (OMIM:212350)
- ATAD3A (ATPase family AAA domain containing 3A): Ocular anomalies-axonal neuropathy-developmental delay syndrome (ORPHA:496790, occasional)
- ATP5F1A (ATP synthase F1 subunit alpha): Isolated ATP synthase deficiency (ORPHA:254913, frequent)
- ATP5F1D (ATP synthase F1 subunit delta): Isolated ATP synthase deficiency (ORPHA:254913, frequent); mitochondrial complex V (ATP synthase) deficiency, nuclear type 5 (OMIM:618120, 2/2)
- ATP5F1E (ATP synthase F1 subunit epsilon): Isolated ATP synthase deficiency (ORPHA:254913, frequent); mitochondrial complex V (ATP synthase) deficiency, nuclear type 3 (OMIM:614053)
- ATP5MK (ATP synthase membrane subunit k): Isolated ATP synthase deficiency (ORPHA:254913, frequent)
- ATP5PO (ATP synthase peripheral stalk subunit OSCP): Isolated ATP synthase deficiency (ORPHA:254913, frequent)
- ATPAF2 (ATP synthase mitochondrial F1 complex assembly factor 2): Isolated ATP synthase deficiency (ORPHA:254913, frequent); mitochondrial complex V (ATP synthase) deficiency, nuclear type 1 (OMIM:604273, 1/1)
- AUH (AU RNA binding methylglutaconyl-CoA hydratase): 3-methylglutaconic aciduria type 1 (OMIM:250950, 10/10); 3-methylglutaconic aciduria type 1 (ORPHA:67046, very frequent)
- CLPB (ClpB family mitochondrial disaggregase): 3-methylglutaconic aciduria type 7a (OMIM:619835, 6/6); 3-methylglutaconic aciduria-neonatal cataract-neurologic involvement-congenital neutropenia syndrome (ORPHA:445038, very frequent); 3-methylglutaconic aciduria, type VIIB (OMIM:616271, 17/17)
- DNAJC19 (DnaJ heat shock protein family (Hsp40) member C19): Dilated cardiomyopathy with ataxia (ORPHA:66634, very frequent); 3-methylglutaconic aciduria type 5 (OMIM:610198, 18/18)
- FBXL4 (F-box and leucine rich repeat protein 4): mitochondrial DNA depletion syndrome 13 (OMIM:615471, 1/1)
- FDX2 (ferredoxin 2): mitochondrial myopathy, episodic, with optic atrophy and reversible leukoencephalopathy (OMIM:251900, 1/1)
- HTRA2 (HtrA serine peptidase 2): 3-methylglutaconic aciduria type 8 (OMIM:617248, 5/5)
- IARS2 (isoleucyl-tRNA synthetase 2, mitochondrial): Leigh syndrome (ORPHA:506, occasional)
- LETM1 (leucine zipper and EF-hand containing transmembrane protein 1): neurodegeneration, childhood-onset, with multisystem involvement due to mitochondrial dysfunction (OMIM:620089, 5/11)
- MICOS13 (mitochondrial contact site and cristae organizing system subunit 13): combined oxidative phosphorylation deficiency 37 (OMIM:618329, 5/5); 3-methylglutaconic aciduria type 3 (ORPHA:67047, very frequent)
- MT-ATP6 (mitochondrially encoded ATP synthase 6): Isolated ATP synthase deficiency (ORPHA:254913, frequent)
- MT-ATP8 (mitochondrially encoded ATP synthase 8): Isolated ATP synthase deficiency (ORPHA:254913, frequent)
- MT-TL1 (mitochondrially encoded tRNA leucine 1 (UUA/G)): Hypertrophic cardiomyopathy with kidney anomalies due to mitochondrial DNA mutation (ORPHA:324525, occasional)
- NGLY1 (N-glycanase 1): congenital disorder of deglycosylation 1 (OMIM:615273, 2/4)
- OPA3 (outer mitochondrial membrane lipid metabolism regulator OPA3): 3-methylglutaconic aciduria type 3 (ORPHA:67047, very frequent); 3-methylglutaconic aciduria type 3 (OMIM:258501, 10/10)
- POLG (DNA polymerase gamma, catalytic subunit): mitochondrial DNA depletion syndrome 4a (OMIM:203700)
- SDHA (succinate dehydrogenase complex flavoprotein subunit A): neurodegeneration with ataxia and late-onset optic atrophy (OMIM:619259, 2/2)
- SERAC1 (serine active site containing 1): MEGDEL syndrome (ORPHA:352328, very frequent); 3-methylglutaconic aciduria with deafness, encephalopathy, and Leigh-like syndrome (OMIM:614739, 14/14)
- SUCLG1 (succinate-CoA ligase GDP/ADP-forming subunit alpha): Fatal infantile lactic acidosis with methylmalonic aciduria (ORPHA:17, very frequent)
- TAFAZZIN (tafazzin, phospholipid-lysophospholipid transacylase): Barth syndrome (ORPHA:111, very frequent); Barth syndrome (OMIM:302060, 4/4)
- TIMM50 (translocase of inner mitochondrial membrane 50): 3-methylglutaconic aciduria type 9 (OMIM:617698, 5/5); 3-methylglutaconic aciduria type 9 (ORPHA:505216, very frequent)
- TMEM70 (transmembrane protein 70): mitochondrial complex V (ATP synthase) deficiency, nuclear type 2 (OMIM:614052, 20/25); TMEM70-related mitochondrial encephalo-cardio-myopathy (ORPHA:1194, very frequent)

Genes in whose patients this phenotype was looked for and not seen (2):
- CLPB : neutropenia, severe congenital, 9, autosomal dominant (OMIM:619813, 0/5)
- ATP5F1A : mitochondrial complex V (ATP synthase) deficiency, nuclear type 4B (OMIM:615228, 0/2)
